PMC3198763__F2
Homo sapiens, Harmonizome dataset PFOCR Pathway Figure Associations 2023

MTORC1 pathway controls cellular metabolism (Pathway Figure Optical Character Recognition, )

Study: PMC3198763
Link: https://pfocr.wikipathways.org/figures/PMC3198763__F2.html
Set type: pathway

Genes (25):
HSD17B12 ENO1 ACSL3 PFKP AGPAT5 HK1 TPI1 PGD GLS HMGCS1 SLC25A1 HK2 PDK1 ACLY ALDOA MVK FADS2 FASN GAPDH HMGCR PGM2 TALDO1 GDPD1 TKT PGM1
